Organism: Homo sapiens
Source: GenCC gene-disease validity submissions

Genes (2):
- KRT3 (keratin 3): strong (autosomal dominant, Labcorp Genetics (formerly Invitae)) PMID:9171831 PMID:16227835
- KRT12 (keratin 12): strong (autosomal dominant, Labcorp Genetics (formerly Invitae)) PMID:9171831 PMID:9399908; definitive (autosomal dominant, G2P) PMID:9171831 PMID:9399908; strong (autosomal dominant, PanelApp Australia) PMID:9171831 PMID:22174841

Disease: corneal dystrophy, Meesmann, 1
Identifier: MONDO:0020791
